Disease: corneal dystrophy
Species: Caenorhabditis elegans
Database: Alliance of Genome Resources disease annotations
Description: Bilateral hereditary disorders of the cornea, usually autosomal dominant, which may be present at birth but more frequently develop during adolescence and progress slowly throughout life. Central macular dystrophy is transmitted as an autosomal recessive defect.
Identifier: DOID:2566
Synonyms: CORNEAL DYSTROPHY, DOMINANT/RECESSIVE; Corneal Stromal Dystrophy; Groenouw's Dystrophies; Groenouw Dystrophies; hereditary corneal dystrophies; hereditary corneal dystrophy
Parent terms: is a corneal disease; is a Hereditary Eye Diseases
Child terms with annotated genes: Bietti crystalline corneoretinal dystrophy (7); epithelial and subepithelial dystrophy (4); epithelial-stromal TGFBI dystrophy (2); corneal endothelial dystrophy (8); posterior polymorphous corneal dystrophy (4); foveal hypoplasia 1 (1); aniridia 1 (1); Sveinsson chorioretinal atrophy (1); corneal dystrophy-perceptive deafness syndrome (2)
Evidence codes: IEA electronic annotation

Associated genes (2):
- ceh-10 (Homeobox protein ceh-10): implicated via orthology, IEA based on VSX1 (Hsa)
- F26E4.7 (FAS1 domain-containing protein): implicated via orthology, IEA based on TGFBI (Hsa), Tgfbi (Mmu)

Further genes annotated to more specific terms (23):
hlh-2, ccpp-1, lin-48, egl-44, cyp-31A3, cyp-31A2, cyp-37B1, grh-1, zag-1, vab-3, cyp-42A1, ifc-1, gsnl-1, ifc-2, prdx-3, abts-2, cyp-31A5, F27C1.11, cup-5, cyp-32A1, cyp-37A1, abts-3, cki-2
